# spectrin

Organism: Homo sapiens
Source: Harmonizome dataset COMPARTMENTS Curated Protein Localization Evidence Scores
Set type: cellular component
Association: protein-cellular component associations by integrating evidence from manual literature curation
Measurement: association by literature curation

Membrane associated dimeric protein (240 and 220 kDa) of erythrocytes. Forms a complex with ankyrin, actin and probably other components of the membrane cytoskeleton, so that there is a mesh of proteins underlying the plasma membrane, potentially restricting the lateral mobility of integral proteins. (Gene Ontology, GO_0008091)

Genes (9):
SPTBN5, SPTBN4, SPTBN2, EPB41L2, SPTA1, SPTBN1, SPTB, EPB41, SPTAN1
